Gene-disease associations from all sources, text mining included, DisGeNET
Organism: Homo sapiens

drug substitution (abuse): COX8A, CPOX, ACE, COX5A, SGSM3
dysproteinemia: ALB, F2
electrocardiogram - left anterior hemiblock: MYH7, SCN5A, TNNI3K, TRPM4
electrocardiogram left posterior hemiblock (finding): SCN5A
emotional trauma: NR3C1
endocrine carcinoma: BRAF
endometrial polyp benign: HMGA2
enterovirus d68 infection: IL17A
eosinophilic syndrome: CXCL8
epithelioid cell intraocular melanoma: TDP1
erythrocyte sedimentation rate result: CR1, CR1L, TMEM50A, MACO1, RSRP1
essential thrombocytopenia: JAK2, JUN, GADD45B
extragonadal germ cell tumor: PLCB3, SEM1
extragonadal seminoma: SEM1
eyes dry chronic: CXCL10, LYZ
fMRI: DOK5
facet joint degeneration: CALCA, COMP
facial features: DDX3X
factor V Hong Kong phenotype: F5
familial acute myeloid leukemia: CEBPA, RUNX1, DDX41, HFM1
familial alcoholism: AVP, DRD2, TRH
familial chordoma: TBXT, TBX1
familial chronic lymphocytic leukemia: CD79B, RAD52, RAD54L, POT1
familial multiple myeloma: TP53
familial testicular germ cell tumor: APRT, MFAP1, PKD1, PDE11A
fanconi anemia complementation group g: FANCG
fever with rash: PDR, TNFRSF1A
flexor tenosynovitis: AMBP
fluid retention in lung: IL6, TNF
fontaine syndrome: SLC25A24
frontal dementia: APOE, CSF1R
fungus foot: ACF
furuncle: CRP, CFH, SUMF2
gamma-Chain Disease: DIH1, ASAH2
gamma-Glutamyltransferase deficiency: GGT1, RAC1, PLOD3
gastric ulcer benign: IGH, CXCL8, IL10, MIR122, MIR192
gastrointestinal allergy: TSLP, IL33
glycosphingolipidoses: CTSB, SNCA
gout tophaceous: SLC2A9, ABCG2
headache severe: COMT, DFFA, GOLPH3
